Organism: Homo sapiens
Source: Rat Genome Database disease ontology annotations
Evidence codes: IAGP association of genotype and phenotype

Genes annotated directly (1):
- PRDM8 (PR/SET domain 8): IAGP from ClinVar; IAGP from OMIM; IAGP from ClinVar PMID:25741868; 1 more

Disease: progressive myoclonus epilepsy 10
A progressive myoclonus epilepsy characterized by onset of progressive myoclonus, ataxia, spasticity, dysarthria, and cognitive decline in the first decade of life that has material basis in homozygous or compoud heterozygous mutation in the PRDM8 gene on chromosome 4q21.21.
Identifier: DOID:0111445
Synonyms: early-onset Lafora body disease; EPM10; progressive myoclonic epilepsy 10
Parent terms: is a autosomal recessive disease; is a progressive myoclonus epilepsy
